# lipoprotein particle receptor activity

Organism: Gallus gallus
Source: Gene Ontology annotations
Aspect: molecular function
Evidence codes: IDA direct assay

Combining with a lipoprotein particle and delivering the lipoprotein particle into the cell via endocytosis. A lipoprotein particle, also known as a lipoprotein, is a clathrate complex consisting of a lipid enwrapped in a protein host without covalent binding in such a way that the complex has a hydrophilic outer surface consisting of all the protein and the polar ends of any phospholipids.

Genes annotated directly (1):
- VLDLR (very low density lipoprotein receptor): enables, IDA PMID:18635818

Further genes annotated to more specific terms (8):
- STAB2 (stabilin 2)
- LRP1B (LDL receptor related protein 1B)
- CD36 (CD36 molecule)
- LRP6 (LDL receptor related protein 6)
- LRP8 (LDL receptor related protein 8)
- STAB1 (stabilin 1)
- SCARB1 (scavenger receptor class B member 1)
- ILDR1 (immunoglobulin like domain containing receptor 1)

Identifier: GO:0030228
Synonyms: lipoprotein receptor activity
Parent terms: is a cargo receptor activity
Child terms with annotated genes: low-density lipoprotein particle receptor activity (5); very-low-density lipoprotein particle receptor activity (1); high-density lipoprotein particle receptor activity (2); oxidised low-density lipoprotein particle receptor activity (1)
